Organism: Rattus norvegicus
Source: Gene Ontology annotations
Aspect: biological process
Evidence codes: ISO sequence orthology

Genes annotated directly (1):
- Serpine2 (serpin family E member 2): acts upstream of or within, ISO

GO term: seminal vesicle epithelium development
The progression of the seminal vesicle epithelium over time, from its formation to the mature structure.
Identifier: GO:0061108
Parent terms: is a developmental process involved in reproduction; is a tube development; is a epithelium development; part of seminal vesicle development
